Organism: Homo sapiens
Source: Harmonizome dataset TargetScan Predicted Conserved microRNA Targets
Set type: microRNA
Association: target gene-microRNA associations predicted using conserved miRNA seed sequences
Measurement: association by computational motif search

Genes (142):
ARHGAP42, RNPS1, DNAJC6, RAPH1, CNTN4, ERBIN, TACC2, HOXA5, ZNF146, APPBP2, LRP2, ATP1B1, CXCL14, ROBO1, MYH10, KLHL2, HOXB13, ASAP1, EEF2K, EEF1A1, HERPUD2, QSER1, C11orf58, RFX7, ADAM12,
RILPL1, N4BP2, HEG1, ARX, TAPT1, ARID4B, ZNF532, ZNF292, NEK7, LPIN2, BAZ1A, PBX3, SAMTOR, BMPR1A, SERBP1, COL4A4, SCHIP1, NCMAP, IQCJ-SCHIP1, ST8SIA3, BTBD7, FAM133A, ICOS, RTN1, C10orf88,
KLF3, PRRC2C, DIO2, PTBP3, AGFG1, OLA1, SPCS2, RAB14, MTF1, USP15, MFSD6, ENPEP, WDR33, PLXDC2, PPFIA4, CHD6, TP53INP1, PANK3, CADM1, PKNOX2, TANC2, ACVR2B, CYP26B1, RTF1, TXLNG,
MGAT4A, FOXP1, MAU2, XIAP, HOXC9, MCL1, IGF1R, RLIM, NCAM1, SCUBE2, IPO5, APLP2, GPR137B, NFIX, PTPN21, AKAP6, BCL11A, NETO1, TRIB2, BMPR1B, CLCN5, DPY19L4, YAF2, SYT4, ZNF652,
DYRK1A, SMARCA4, USP38, FMNL3, ASXL1, FNDC3B, ELN, KIAA1549L, ACVR1C, STRN, ZFX, FOXJ3, GSR, SMG1, MTCP1, PANK1, RUNX1, FUT9, NR3C2, TET3, UBL3, ZBTB43, QKI, PRR3, ZBTB34,
CBX7, ZNF148, TNRC6B, SH3PXD2A, SSPN, E2F3, ATG9A, BRWD3, NR4A3, MLLT6, RUNX1T1, PRRC2B, KPNA1, ELK1, SORL1, DDHD1, PPARGC1B

Set: hsa-miR-1278
microRNA 1278. microRNAs (miRNAs) are short (20-24 nt) non-coding RNAs that are involved in post-transcriptional regulation of gene expression in multicellular organisms by affecting both the stability and translation of mRNAs. miRNAs are transcribed by RNA polymerase II as part of capped and polyadenylated primary transcripts (pri-miRNAs) that can be either protein-coding or non-coding. The primary transcript is cleaved by the Drosha ribonuclease III enzyme to produce an approximately 70-nt stem-loop precursor miRNA (pre-miRNA), which is further cleaved by the cytoplasmic Dicer ribonuclease to generate the mature miRNA and antisense miRNA star (miRNA*) products. The mature miRNA is incorporated into a RNA-induced silencing complex (RISC), which recognizes target mRNAs through imperfect base pairing with the miRNA and most commonly results in translational inhibition or destabilization of the target mRNA. The RefSeq represents the predicted microRNA stem-loop. [provided by RefSeq, Sep 2009] (NCBI Entrez Gene Database, 100302163)
Link: http://www.targetscan.org/cgi-bin/targetscan/vert_70/targetscan.cgi?mirg=hsa-miR-1278
